Organism: Homo sapiens
Source: ChEA3 tissue library, pancreas
Content: genes co-expressed with the factor in samples of this tissue

Co-expressed genes (300):
LSP1, PTPN6, STK10, FGR, AKNA, MYO1F, BCL11B, MOB3A, WAS, APOL3, ABI3, MYO1G, AC009950.1, PTPRCAP, SPI1, RCSD1, SLA, SASH3, TAGAP, HCLS1, STK17B, NCKAP1L, ARHGAP9, IL16, ARHGAP25,
CSK, GIMAP7, GIMAP4, CD52, TYROBP, GIMAP1, GVINP1, DOCK8, EVI2B, LCP2, JAML, FCGR3A, HLA-DPB1, IKZF1, NKG7, TBX21, DEF6, RASSF2, NHERF2, GNLY, SH2D3C, DOCK2, FAM78A, CYTIP, GIMAP2,
HSPA12B, CD48, GPSM3, GIMAP5, SP140, GIMAP6, ARHGAP30, PIK3R5, APBB1IP, AL078584.1, IRF8, FGD3, C1orf115, SNX20, SYK, AIF1, PSTPIP1, CTB-133G6.1, HCK, ICAM3, SKAP1, NCF4, CX3CR1, MNDA, TIPE2,
TRAF3IP3, MATK, SLAMF6, PIK3CG, TRAT1, VAV1, PTPN22, TRAC, ARHGEF6, GZMH, NCF1, IL2RB, CD2, NCF2, FCRL6, C19orf38, RAC2, IKZF3, SIGLEC9, CYTH4, LCP1, CD37, GZMB, TAOK3, DOK3,
TASL, ERG, GAPT, NHSL2, CD3E, CASP1, CCL14, RFTN1, TMEM71, GBP5, PLEKHO2, PTPRC, CD53, LY86, LCK, GZMA, TRBC1, BATF, CEACAM3, PRF1, CALHM6, FYB1, PPP1R16B, STAP1, S100A8,
FGFBP2, PLEK, IFI16, NCF1B, ARHGDIB, RIPOR2, C1orf162, MEOX2, ITGAM, EVI2A, GMIP, INPP5D, TNFSF8, CLEC10A, S100A9, TFEC, LYL1, ZEB2, RGS19, RIN3, ZNF831, GIMAP8, THEMIS, IRAG2, LST1,
TRGC2, THEMIS2, FNBP1, KLRB1, RASSF3, H4C13, PHOSPHO1, CD247, CYTH1, UBASH3A, CST7, IRF4, CNTRL, GPR65, AC005086.3, GYPC, CORO1A, ZEB1, PRR5L, SELPLG, FPR1, DOK2, PYHIN1, ZNF366, HBA2,
LILRA1, CCDC69, IGKV1-39, STK4, ZFP91-CNTF, SH2D1A, FLI1, RP11-75L1.2, TCL1A, LILRA4, MBNL3, MEFV, FCN1, FCGR3B, AC013264.1, GNGT2, CD34, MEF2C, H2AC16, ARHGAP15, IGLL5, CYBB, ARRB2, TRAK2, CFP,
GMFG, PILRA, AQP9, FAM107A, CEACAM21, H3C11, PRAM1, DTHD1, PREX2, HBA1, RASGRP4, IPCEF1, RBM38, RP11-1094M14.8, BTK, SH2D2A, NFATC3, S100A12, GBP1, TPO, NFATC2, XXBAC-BCX360G3.2, XXBAC-BPG554J19.2, MTMR14, CD244,
NCR1, HVCN1, DISC1, FABP4, PRKCB, H1-3, TRANK1, LYN, H2BC14, CD5L, CARD8, FPR2, WDFY4, IGHV4-34, LRRC25, ARL11, GYPB, LAPTM5, TXK, BTLA, IRF2, STX11, IRAK3, NCR3, GYPA,
SIGLEC17P, C11orf21, NLRC3, ANP32B, MSX2P1, GPR174, FLACC1, BCL2, AIM2, RP11-686D22.10, FMO2, SLAMF1, MPEG1, BIN2, SHE, PLAC8, CD300A, PALMD, RASA3, FERMT3, SLC25A37, GAB3, DNASE1L3, PTPRE, APOBEC3G,
TNF, HBB, TNMD, WIPF1, CXCR1, FASLG, LRRK2, BCL6B, PPP1R18, ARAP2, FMNL1, EPB41, CXCR2, MYD88, ZNF75A, VPREB3, P2RY10, CYRIA, POU2F2, TRGV7, SPTA1, ZCCHC7, BCL2A1, CA1, PIK3CD

Transcription factor: KLF2 (KLF transcription factor 2)
